Organism: Sus scrofa
Source: Gene Ontology annotations
Aspect: cellular component
Evidence codes: IBA biological aspect of ancestor; IEA electronic annotation

Genes annotated directly (3):
- SNX4 (sorting nexin 4): part of, IEA
- STX6 (syntaxin 6): part of, IEA
- SYN2 (synapsin II): part of, IEA

Genes annotated directly: part of, IBA; IEA (13):
VTI1B, VAMP8, STX12, STX4, STX16, STX17, VAMP4, VAMP7, CPLX1, BNIP1, SNAP29, STX11, SNAP23

Genes annotated directly: part of, IBA (18):
USE1, STX5, CPLX2, VAMP2, STX1A, CPLX4, A0A8W4FLU3, BET1L, STX2, BET1, STX18, GOSR1, GOSR2, VAMP3, CPLX3, STX7, YKT6, VTI1A

Further genes annotated to more specific terms (3):
- NAPA (NSF attachment protein alpha)
- SNAP25 (synaptosome associated protein 25)
- NAPB (NSF attachment protein beta)

GO term: SNARE complex
A protein complex involved in membrane fusion; a stable ternary complex consisting of a four-helix bundle, usually formed from one R-SNARE and three Q-SNAREs with an ionic layer sandwiched between hydrophobic layers. One well-characterized example is the neuronal SNARE complex formed of synaptobrevin 2, syntaxin 1a, and SNAP-25.
Identifier: GO:0031201
Parent terms: is a membrane protein complex; part of cytoplasm
Child terms with annotated genes: synaptobrevin 2-SNAP-25-syntaxin-1a-complexin I complex (1); synaptobrevin 2-SNAP-25-syntaxin-1a complex (2)
